GO term: malate-CoA ligase activity
Species: Homo sapiens
Database: Gene Ontology annotations
Description: Catalysis of the reaction: ATP + malate + CoA = ADP + phosphate + malyl-CoA.
Identifier: GO:0050074
Parent terms: is a CoA-ligase activity
Aspect: molecular function
Evidence codes: EXP inferred from experiment; IEA electronic annotation

Genes annotated directly (2):
- SUCLA2 (succinate-CoA ligase ADP-forming subunit beta): enables, EXP PMID:40108300; IEA
- SUCLG1 (succinate-CoA ligase GDP/ADP-forming subunit alpha): enables, EXP PMID:40108300; IEA
